Disease: Pseudotumor Cerebri
Species: Homo sapiens
Database: DisGeNET, all sources
UMLS: C0033845
Class: Disease or Syndrome

Score 0.1 to 0.3 (13):
PARP4, FOXN3, CSF2, CXCR1, LAMC2, PRH1, RPH3AL, PRR4, TAS2R14, FAM8A1, TAS2R43, TPTE2P6, TULP3P1

Score below 0.1, mostly text-mined (20):
- AQP4 (aquaporin 4)
- MOG (myelin oligodendrocyte glycoprotein)
- SERPINA3 (serpin family A member 3)
- AQP1 (aquaporin 1 (Colton blood group))
- ENO2 (enolase 2)
- HMGB1 (high mobility group box 1)
- IL17A (interleukin 17A)
- LAIR1 (leukocyte associated immunoglobulin like receptor 1)
- SERPINF1 (serpin family F member 1)
- PTEN (phosphatase and tensin homolog)
- SLC12A3 (solute carrier family 12 member 3)
- RNU1-1 (RNA, U1 small nuclear 1)
- IGHV3OR16-7 (immunoglobulin heavy variable 3/OR16-7 (pseudogene))
- IGHV3-69-1 (immunoglobulin heavy variable 3-69-1 (pseudogene))
- MINDY4 (MINDY lysine 48 deubiquitinase 4)
- SH3PXD2B (SH3 and PX domains 2B)
- LOC390714
- LOC102723407 (immunoglobulin heavy variable 4-38-2-like)
- LOC102724971 (putative V-set and immunoglobulin domain-containing-like protein IGHV4OR15-8)
- LOC105379528
